Relations of Homo sapiens DHH in curated interaction databases, through Pathway Commons

DHH interacts with ACP3 (BioGRID) [PMID 33961781]; BOC (IntAct) [PMID 20519495]; CDON (IntAct) [PMID 20519495]; CERCAM (BioGRID) [PMID 33961781]; CHST14 (BioGRID) [PMID 33961781]; CLPTM1 (BioGRID) [PMID 33961781]; EIPR1 (IntAct/BioGRID) [PMID 28514442, 33961781]; EXT2 (BioGRID) [PMID 33961781]; FKBP14 (IntAct/BioGRID) [PMID 28514442, 33961781]; GALNT1 (BioGRID) [PMID 33961781]; GLT8D1 (BioGRID) [PMID 33961781]; GPX8 (BioGRID) [PMID 33961781]; HHIP (IntAct/DIP/HPRD) [PMID 10050855, 11435703, 19561609, 19561611]; HSPA5 (IntAct/BioGRID) [PMID 28514442, 33961781]; HYAL2 (BioGRID) [PMID 33961781]; ITGAV (BioGRID) [PMID 33961781]; KLK3 (BioGRID) [PMID 33961781]; LAMB3 (BioGRID) [PMID 33961781]; LRP6 (BioGRID) [PMID 33961781]; MAN2A2 (BioGRID) [PMID 33961781]; MANBA (BioGRID) [PMID 33961781]; NME6 (IntAct/BioGRID) [PMID 28514442]; NMU (BioGRID) [PMID 33961781]; P3H3 (BioGRID) [PMID 33961781]; P3H4 (BioGRID) [PMID 33961781].
DHH interacts with PAEP (BioGRID) [PMID 33961781]; PKMYT1 (BioGRID) [PMID 33961781]; POGLUT1 (BioGRID) [PMID 33961781]; POMGNT2 (BioGRID) [PMID 33961781]; PTCH1 (HPRD) [PMID 8906787, 9811851]; PTCH2 (HPRD) [PMID 9811851]; RCC1L (IntAct/BioGRID) [PMID 28514442, 33961781]; RPIA (IntAct/BioGRID) [PMID 28514442, 33961781]; SEL1L3 (BioGRID) [PMID 33961781]; SELENON (BioGRID) [PMID 33961781]; SEMG1 (BioGRID) [PMID 33961781]; SEMG2 (BioGRID) [PMID 33961781]; SERPINA5 (BioGRID) [PMID 33961781]; SNX3 (BioGRID) [PMID 33961781]; SUN2 (BioGRID) [PMID 33961781]; TGM4 (BioGRID) [PMID 33961781]; TMEM131 (BioGRID) [PMID 33961781]; TTC17 (BioGRID) [PMID 33961781]; VPS50 (BioGRID) [PMID 33961781]; VPS51 (BioGRID) [PMID 33961781].